# PMC8167576-proteomes-09-00019.nxml--Frequency Of FLT3 Co-Occurrent Mutated Genes FLT3

Organism: Homo sapiens
Source: Enrichr library Rummagene kinases
Set type: gene sets mined from supplementary tables of open-access papers
Resource: https://rummagene.com/

Genes (26):
- DNMT3A (DNA methyltransferase 3 alpha)
- PHF6 (PHD finger protein 6)
- KRAS (KRas proto-oncogene, GTPase)
- PTPN11 (protein tyrosine phosphatase non-receptor type 11)
- ASXL1 (ASXL transcriptional regulator 1)
- WT1 (WT1 transcription factor)
- NPM1 (nucleophosmin 1)
- U2AF1 (U2 small nuclear RNA auxiliary factor 1)
- KMT2A (lysine methyltransferase 2A)
- CEBPA (CCAAT enhancer binding protein alpha)
- NF1 (neurofibromin 1)
- TET2 (tet methylcytosine dioxygenase 2)
- KIT (KIT proto-oncogene, receptor tyrosine kinase)
- GATA2 (GATA binding protein 2)
- IDH1 (isocitrate dehydrogenase (NADP(+)) 1)
- IDH2 (isocitrate dehydrogenase (NADP(+)) 2)
- RUNX1 (RUNX family transcription factor 1)
- TP53 (tumor protein p53)
- SF3B1 (splicing factor 3b subunit 1)
- SRSF2 (serine and arginine rich splicing factor 2)
- RAD21 (RAD21 cohesin complex component)
- NRAS (NRAS proto-oncogene, GTPase)
- CBL (Cbl proto-oncogene)
- EZH2 (enhancer of zeste 2 polycomb repressive complex 2 subunit)
- ZRSR2 (zinc finger CCCH-type, RNA binding motif and serine/arginine rich 2)
- ZRSR2P1 (ZRSR2 pseudogene 1)

Study: PMC8167576
